GOMF_CARBOXYLIC_ACID_TRANSMEMBRANE_TRANSPORTER_ACTIVITY
Mus musculus, MSigDB 2026.2.Mm, GO molecular function

carboxylic acid transmembrane transporter activity

Exact source: GO:0046943

Members (204):
Abcb11 Abcb1a Abcb1b Abcc1 Abcc2 Abcc3 Abcc4 Abcd1 Abcd2 Abcd3 Abcd4 Abcg2 AU018091 Cd36 Ceacam1 Ceacam2 Ctns Fabp1 Fabp2 Fabp3 Fabp4 Fabp5 Gria1 Gria2 Gria3
Gria4 Grid1 Grid2 Grik1 Grik2 Grik3 Grik4 Grik5 Grin1 Grin2a Grin2b Grin2c Grin2d Grin3a Grin3b Mfsd12 Mfsd2a Mpc1 Mpc2 Nat3 Nherf1 Sfxn1 Sfxn3 Sfxn5 Slc10a1
Slc10a2 Slc10a3 Slc10a4 Slc10a5 Slc10a6 Slc10a7 Slc13a2 Slc13a3 Slc13a5 Slc15a4 Slc16a1 Slc16a10 Slc16a11 Slc16a12 Slc16a13 Slc16a14 Slc16a3 Slc16a4 Slc16a5 Slc16a6 Slc16a7 Slc16a8 Slc16a9 Slc17a5 Slc17a6
Slc17a7 Slc17a8 Slc19a1 Slc1a1 Slc1a2 Slc1a3 Slc1a4 Slc1a5 Slc1a6 Slc1a7 Slc22a13 Slc22a19 Slc22a2 Slc22a26 Slc22a27 Slc22a28 Slc22a29 Slc22a30 Slc22a6 Slc22a7 Slc23a1 Slc23a2 Slc25a1 Slc25a10 Slc25a11
Slc25a12 Slc25a13 Slc25a15 Slc25a18 Slc25a2 Slc25a21 Slc25a22 Slc25a26 Slc25a29 Slc25a32 Slc25a35 Slc25a38 Slc25a44 Slc25a45 Slc26a1 Slc26a10 Slc26a2 Slc26a3 Slc26a4 Slc26a5 Slc26a6 Slc26a7 Slc26a8 Slc26a9 Slc27a1
Slc27a2 Slc27a4 Slc27a5 Slc27a6 Slc2a1 Slc32a1 Slc35d1 Slc35d2 Slc35g1 Slc36a1 Slc36a2 Slc36a3 Slc36a4 Slc38a1 Slc38a10 Slc38a11 Slc38a2 Slc38a3 Slc38a4 Slc38a5 Slc38a6 Slc38a7 Slc38a8 Slc38a9 Slc3a1
Slc3a2 Slc43a1 Slc43a2 Slc43a3 Slc46a1 Slc47a1 Slc47a2 Slc51a Slc51b Slc5a12 Slc5a6 Slc5a8 Slc66a1 Slc6a1 Slc6a11 Slc6a12 Slc6a13 Slc6a14 Slc6a15 Slc6a17 Slc6a19 Slc6a20a Slc6a20b Slc6a5 Slc6a6
Slc6a7 Slc6a8 Slc6a9 Slc7a1 Slc7a10 Slc7a11 Slc7a12 Slc7a13 Slc7a14 Slc7a2 Slc7a3 Slc7a4 Slc7a5 Slc7a6 Slc7a7 Slc7a8 Slc7a9 Slco1a1 Slco1a4 Slco1a5 Slco1a6 Slco1a7 Slco1a8 Slco1b2 Slco1c1
Slco2b1 Tmem44 Tspo2 Ucp2
